Organism: Mus musculus
Source: Alliance of Genome Resources disease annotations
Evidence codes: IEA electronic annotation; TAS traceable author statement

Associated genes (1):
- Hsd11b1 (hydroxysteroid 11-beta dehydrogenase 1): implicated via orthology, IEA based on HSD11B1 (Hsa) | implicated, TAS (Hsd11b1<tm1Yko>); TAS (Hsd11b1<tm1Yko>) PMID:9405715; TAS (Hsd11b1<tm1Yko>) PMID:11546766

Disease: cortisone reductase deficiency 2
A cortisone reductase deficiency that is characterized by a failure to regenerate cortisol via the enzyme 11-beta-hydroxysteroid dehydrogenase, resulting in ACTH-mediated adrenal hyperandrogenism, and has material basis in autosomal dominant inheritance of heterozygous mutation in the 11-beta-hydroxysteroid dehydrogenase type I (HSD11B1) gene on chromosome 1q32.
Identifier: DOID:0090140
Synonyms: CORTRD2; HSD11B1-RELATED CONDITION
Parent terms: is a autosomal dominant disease; is a cortisone reductase deficiency
